Relations of Homo sapiens MXD4 in MSigDB transcription factor motif sets, through Pathway Commons

MXD4 has its expression controlled by AR; FOXF2; HNF4A; MAX [PMID 12418961, 16167342]; MEIS1; MYC [PMID 12418961, 16167342]; MYCN; MYOD1; PAX4; POU1F1; SP1; SPI1; TFAP2A; TFAP2C.